Gene list: Humoral Immune Response Mediated by Circulating Immunoglobulin (GO:0002455)
Species: Homo sapiens
Database: Enrichr library GO Biological Process 2026
Set type: genes annotated to a Gene Ontology biological process
Resource: http://www.geneontology.org/

Genes (12):
FCMR, C1S, C1QB, C2, ZP3, C5, C1R, C1QA, C3, CD81, C1QC, C4A
